Organism: Drosophila melanogaster
Source: Alliance of Genome Resources disease annotations
Evidence codes: IEA electronic annotation

Associated genes (1):
- so (sine oculis): implicated via orthology, IEA based on SIX1 (Hsa)

Disease: branchiootic syndrome 3
A branchiootic syndrome that has material basis in heterozygous mutation in the SIX1 gene on chromosome 14q23.
Identifier: DOID:0061210
Synonyms: BOS3; BO Syndrome 3
Parent terms: is a autosomal dominant disease; is a branchiootic syndrome
